Organism: Rattus norvegicus
Source: Gene Ontology annotations
Aspect: molecular function
Evidence codes: IBA biological aspect of ancestor; IEA electronic annotation; ISO sequence orthology; ISS sequence or structural similarity; TAS traceable author statement

Genes annotated directly (1):
- Gnpat: enables, TAS PMID:11369596; IEA; ISS; IBA; 1 more

GO term: glycerone-phosphate O-acyltransferase activity
Catalysis of the reaction: acyl-CoA + glycerone phosphate = 1-acylglycerone 3-phosphate + CoA.
Identifier: GO:0016287
Parent terms: is a O-acetyltransferase activity
